renal water transport
Danio rerio, ZFIN single-gene phenotypes, by affected structure or process

The directed movement of water (H2O) by the renal system.

Identifier: GO:0003097
Parent terms: is a renal system process; is a water transport; part of renal water homeostasis
Aspect: biological process

Genes whose perturbation gives this phenotype (1):
- septin15 (septin 15): (decreased process quality) WT + MO1-septin15 ZDB-PUB-140410-21
